Megalocornea mental retardation syndrome
Homo sapiens, Enrichr library Rare Diseases AutoRIF ARCHS4 Predictions

Set type: genes associated with a disease
Resource: https://amp.pharm.mssm.edu/geneshot/

Genes (200):
SURF4, NDST1, LRRC59, MGAT4B, UBTF, STRN4, BAG6, AOC3, RANGAP1, KIF1C, NACC1, RETSAT, PTBP1, SRCAP, UBE3C, CPSF1, HCFC1, RP11-958N24.1, LMNB1, PIEZO1, RAVER1, UBR4, CAD, EIF3B, HTT,
ADIPOQ, ILF3, DAG1, CARM1, LIPE, PLIN1, NCOR2, PPP6R1, HDGF, NOP9, USP19, SYMPK, EIF4G1, ILRUN, CEBPA, DVL3, BOK, MAZ, KDM5C, INCENP, SUPT6H, SRRM2, NFE2L1, GPD1, CENPB,
TRRAP, DHCR7, TRIM28, ATN1, UPF1, SLC4A2, XAB2, MTOR, SEC24C, AKT1, SCRIB, SLC39A14, ERF, VARS1, AP3D1, SEPTIN9, SLC7A1, NUMA1, HNRNPL, CERS2, CLPTM1, SREBF2, ANKRD52, RTEL1, PRPF8,
DDB1, SEC61A1, POLR2A, KIFC1, ACLY, NPLOC4, PRPF19, GANAB, MYBBP1A, POM121, MLEC, FLII, NELFB, MINK1, CIC, PCNX3, PKD1P1, HIRA, LARP1, SDF4, ATXN7L3, DDX54, SNRNP200, GBF1, PNPLA2,
SKI, PRKCSH, RPTOR, ANAPC2, LRP5, LONP1, SLC39A7, SCAF1, ALDH4A1, URB1, CNOT1, ABL1, FASN, CALR, CIDEC, TKT, SEMA3G, ATXN2L, SMPD4, PRR12, ANXA6, DNM2, SLC1A5, LASP1, PRRC2B,
KHSRP, LSS, SND1, SZRD1, MYO1C, ZC3H7B, BLTP2, LMNB2, MOGS, SMG5, TRAF7, ACTN4, RAD23B, RRBP1, HUWE1, GPAM, UBA1, SMARCD2, MPRIP, NUCB1, CLUH, GATAD2A, U2AF2, HYOU1, INPPL1,
NEURL4, SREBF1, SBF1, DCAF15, NOMO1, GTF3C1, ADIPOR2, HNRNPUL1, INHBB, ZDHHC5, RUSF1, REXO1, DGAT2, TMEM63B, FLNA, PHRF1, PBX2, INF2, CHERP, ACIN1, RAB35, SENP3, PC, DLST, CDC42BPB,
EEF2, TAF15, SEC16A, SLC12A4, FBXL19, CNOT12, GCN1, CCAR2, INTS1, HDLBP, AKT2, FAM168B, PLCB3, ARHGAP35, MCM3AP, ACSS2, FUS, TBC1D9B, TAOK2, PCYT2, PTPN23, FURIN, DHX37, PRRC2A, SMARCD1
